DNA Strand Elongation R-HSA-69190
Homo sapiens, Enrichr library Reactome 2022

Set type: genes taking part in a curated pathway
Resource: https://reactome.org/download-data

Genes (31):
- RFC2 (replication factor C subunit 2)
- MCM7 (minichromosome maintenance complex component 7)
- POLD4 (DNA polymerase delta 4, accessory subunit)
- RFC4 (replication factor C subunit 4)
- MCM5 (minichromosome maintenance complex component 5)
- RFC3 (replication factor C subunit 3)
- GINS3 (GINS complex subunit 3)
- PRIM2 (DNA primase subunit 2)
- MCM4 (minichromosome maintenance complex component 4)
- GINS1 (GINS complex subunit 1)
- RPA3 (replication protein A3)
- GINS4 (GINS complex subunit 4)
- POLR1B (RNA polymerase I subunit B)
- POLA1 (DNA polymerase alpha 1, catalytic subunit)
- POLD3 (DNA polymerase delta 3, accessory subunit)
- PCNA (proliferating cell nuclear antigen)
- CDC45 (cell division cycle 45)
- SLC19A1 (solute carrier family 19 member 1)
- DNA2 (DNA replication helicase/nuclease 2)
- MCM8 (minichromosome maintenance 8 homologous recombination repair factor)
- PRIM1 (DNA primase subunit 1)
- POLD2 (DNA polymerase delta 2, accessory subunit)
- POLR1A (RNA polymerase I subunit A)
- MCM3 (minichromosome maintenance complex component 3)
- POLD1 (DNA polymerase delta 1, catalytic subunit)
- MCM6 (minichromosome maintenance complex component 6)
- GINS2 (GINS complex subunit 2)
- LRIG1 (leucine rich repeats and immunoglobulin like domains 1)
- RFC5 (replication factor C subunit 5)
- POLA2 (DNA polymerase alpha 2, accessory subunit)
- FEN1 (flap structure-specific endonuclease 1)
